# protein complex subunit organization

Organism: Homo sapiens
Source: Harmonizome dataset GO Biological Process Annotations 2015
Set type: biological process

Any process in which macromolecules aggregate, disaggregate, or are modified, resulting in the formation, disassembly, or alteration of a protein complex. (Gene Ontology, GO_0071822)

Genes (1310):
AARS2, AASS, ABI1, ABI2, ABL1, ABL2, ACACA, ACACB, ACAD9, ACADL, ACADS, ACAT1, ACHE, ACOT13, ACTA1, ACTC1, ACTN1, ACTN2, ACTN4, ACTR2, ACTR3, ACTR3B, ACTR3C, ACVRL1, ADAMTS14,
ADAMTS2, ADAMTS3, ADD1, ADD2, ADIPOQ, ADRB2, ADRM1, ADSL, AGFG1, AHCTF1, AHNAK, AIF1, AKR1C1, ALAD, ALDH5A1, ALDOA, ALDOB, ALDOC, ALOX5AP, AMFR, ANG, ANGPT1, ANGPT4, ANGPTL4, ANLN,
ANP32B, ANP32E, ANXA2, ANXA6, AP2S1, APBA1, APC, APCS, AQP11, AQP2, AQP4, AR, ARAP1, ARG1, ARHGAP6, ARHGEF10, ARHGEF2, ARID1A, ARID2, ARL2, ARL6, ARPC1A, ARPC1B, ARPC2, ARPC3,
ARPC5, ARPC5L, ARRB1, ASF1A, ASF1B, ASIC1, ASPM, ATAD1, ATF1, ATG16L1, ATL1, ATL2, ATL3, ATP5IF1, ATP6V0A1, ATP6V0A2, ATP6V0A4, ATP7A, ATPAF1, ATPAF2, ATRX, AUNIP, AURKA, AURKAIP1, AURKB,
AURKC, AXIN1, BAD, BAG4, BAIAP2, BAX, BBS10, BBS12, BCAR1, BCL10, BCL2, BCS1L, BID, BIN2, BIN3, BIRC2, BIRC3, BIRC5, BIRC7, BIRC8, BLM, BRAF, BRD2, BRDT, BRK1,
C1QL2, C1QTNF1, C1QTNF2, C1QTNF3, C1QTNF6, C1QTNF7, CAB39, CABIN1, CADPS, CADPS2, CALHM1, CALR, CALY, CAMK2D, CAMK2G, CAND1, CAND2, CAPG, CAPN3, CAPZA1, CAPZA2, CARD10, CARMIL1, CASP8, CASQ1,
CASQ2, CAT, CATIP, CAV1, CAV2, CAV3, CBR4, CCDC39, CCDC40, CCDC88C, CCL11, CCL5, CCNB1, CCT2, CCT3, CCT6B, CCT8, CD2AP, CD3E, CD3G, CD40, CD74, CDA, CDC42, CDC42EP2,
CDH1, CDK1, CENPA, CENPC, CENPE, CENPF, CENPH, CENPI, CENPK, CENPL, CENPM, CENPN, CENPO, CENPP, CENPQ, CENPT, CENPU, CENPW, CEP120, CEP126, CEP57, CEP63, CEP72, CFL1, CFL2,
CHAF1A, CHAF1B, CHCHD1, CHCHD5, CHD3, CHD4, CHD5, CHEK2, CHMP2A, CHMP4A, CHMP4B, CHP1, CHRNA2, CHRNA3, CHRNB2, CHRNB3, CIB1, CKAP5, CLDN14, CLGN, CLINT1, CLPP, CLRN1, CLU, CNGB1,
COA1, COA3, COBL, COG4, COL11A1, COL11A2, COL12A1, COL14A1, COL16A1, COL1A1, COL1A2, COL2A1, COL3A1, COL5A1, COL5A2, COL5A3, COL6A1, COL6A2, COLEC12, CORO1A, CORO1B, COX10, COX11, COX14, COX15,
COX18, COX19, CPAP, CPSF6, CPSF7, CPT1A, CREBBP, CRIPT, CRP, CRTC1, CRTC2, CRTC3, CRYAB, CRYZ, CSNK1D, CSNK2B, CTCF, CTH, CTNNA1, CTNNB1, CTTN, CUL3, CUTC, CYBA, CYLD,
CYP1B1, DAB2, DAP3, DARS1, DAXX, DBN1, DBNL, DCTN2, DCTN6, DCTPP1, DCXR, DDIT4, DDR2, DECR1, DGKD, DGKH, DHPS, DHRS4, DIAPH1, DIAPH2, DICER1, DLG1, DLG4, DLG5, DMD,
DMTN, DNAAF1, DNAAF11, DNAAF19, DNAAF2, DNAAF3, DNAAF4, DNAAF5, DNAAF6, DNAJB6, DNAJC6, DNM1L, DPAGT1, DPT, DPYS, DPYSL3, DRC1, DSP, DSTN, DTHD1, DVL1, DYNC1H1, ECT2, EGF, EHD1,
EHD3, EHD4, EID2, EIF2AK3, ELOB, ELP1, EML1, EMP2, ENAH, EPRS1, EPS15, EPS8, ERMN, ESPL1, ESPN, ETF1, EVL, EXOC8, EZR, FADD, FANCA, FANCC, FARP2, FAS, FAT1,
FBP1, FBXO5, FCHO1, FCHO2, FERMT2, FERMT3, FGA, FGB, FGF13, FGFRL1, FGG, FHOD3, FIGN, FIGNL1, FIS1, FKBP1A, FKBP4, FLNA, FMN1, FMN2, FMOD, FN1, FOXC1, FOXC2, FSCN1,
FSCN2, FSCN3, GADD45GIP1, GAK, GAS7, GCH1, GCHFR, GEMIN5, GFAP, GFM2, GFPT1, GHRL, GHSR, GJA1, GJA5, GJA8, GLRB, GLS, GLUL, GMNN, GNMT, GOPC, GPAA1, GPX3, GRB2,
GREM1, GRHPR, GRIN1, GSN, GSPT1, GSPT2, H1-0, H1-1, H1-10, H1-2, H1-3, H1-4, H1-5, H1-6, H1-8, H2AB1, H2AC25, H2AX, H2BC1, H2BC11, H2BC12, H2BC13, H2BC14, H2BC15, H2BC17,
H2BC18, H2BC21, H2BC26, H2BC3, H2BC5, H2BC9, H2BW1, H2BW2, H3-4, HACL1, HAO2, HAT1, HAUS1, HAUS2, HAUS3, HAUS4, HAUS5, HAUS6, HAUS7, HAUS8, HBB, HBE1, HDAC3, HDAC6, HES1,
HES5, HFE, HGSNAT, HIP1, HIRA, HJURP, HLA-DMB, HLA-DRA, HMGA1, HMGB2, HMGCL, HMGCR, HMOX1, HOOK3, HP1BP3, HPRT1, HRAS, HSCB, HSF4, HSP90AA1, HSP90B1, HSPA4, HSPA8, HSPD1, IDE,
IFT172, IFT88, IGF1R, IGHMBP2, IL1RAP, IL2RB, ILK, IMPDH2, INO80, INPPL1, INSR, INTS13, IPO4, IQGAP2, IRAK1, ITGB1, ITGB1BP1, ITGB3BP, ITGB5, ITPR3, JAK2, JMY, JUP, KAT6A, KAT6B,
KATNA1, KATNAL1, KATNAL2, KCNA1, KCNA10, KCNA2, KCNA3, KCNA4, KCNA5, KCNA6, KCNA7, KCNAB2, KCNB1, KCNB2, KCNC1, KCNC2, KCNC3, KCNC4, KCND1, KCND2, KCND3, KCNF1, KCNG1, KCNG2, KCNG3,
KCNG4, KCNH7, KCNJ10, KCNJ12, KCNJ2, KCNQ5, KCNRG, KCNS1, KCNS2, KCNS3, KCNV1, KCNV2, KCTD1, KCTD10, KCTD11, KCTD12, KCTD13, KCTD14, KCTD15, KCTD16, KCTD17, KCTD18, KCTD19, KCTD2, KCTD20,
KCTD21, KCTD3, KCTD4, KCTD5, KCTD6, KCTD7, KCTD8, KCTD9, KGD4, KIF11, KIF13A, KIF14, KIF18A, KIF18B, KIF19, KIF23, KIF24, KIF2A, KIF2B, KIF2C, KIF3B, KIF4A, KIF4B, KIFAP3, KIFC1,
KIZ, KLHL12, KMT2A, KNL1, KNSTRN, KNTC1, KPNA3, KPTN, KRT14, KRT17, KRT20, KRT25, KRT71, KRT9, LAMC1, LCN2, LCP1, LGI1, LIMA1, LIMS1, LIN7A, LLGL1, LMOD1, LMOD2, LMOD3,
LMX1B, LNX1, LNX2, LONP1, LOX, LOXL2, LPXN, LRP4, LUM, LZTS2, MACROH2A1, MACROH2A2, MAD2L2, MAF1, MAGI1, MAGI2, MALT1, MAP10, MAP2K1, MAP4, MAP7D3, MAP9, MAPK8IP2, MATN1, MAX,
MBD2, MCM2, MCU, MDM2, MDM4, MDN1, ME1, MED24, MED31, MFF, MGST1, MIA3, MICAL1, MICAL2, MICAL3, MICALL2, MICU1, MID1IP1, MIF, MIS12, MIS18A, MIS18BP1, MITF, MKKS, MKX,
MLC1, MLH1, MLKL, MMP11, MNAT1, MOS, MRPL1, MRPL10, MRPL11, MRPL12, MRPL13, MRPL14, MRPL15, MRPL16, MRPL17, MRPL18, MRPL19, MRPL2, MRPL20, MRPL21, MRPL22, MRPL23, MRPL24, MRPL27, MRPL28,
MRPL3, MRPL30, MRPL32, MRPL33, MRPL34, MRPL35, MRPL36, MRPL37, MRPL38, MRPL39, MRPL4, MRPL40, MRPL41, MRPL42, MRPL43, MRPL44, MRPL46, MRPL47, MRPL48, MRPL49, MRPL50, MRPL51, MRPL52, MRPL53, MRPL54,
MRPL55, MRPL58, MRPL9, MRPS10, MRPS11, MRPS12, MRPS14, MRPS15, MRPS16, MRPS17, MRPS18A, MRPS18B, MRPS18C, MRPS21, MRPS22, MRPS23, MRPS24, MRPS25, MRPS26, MRPS27, MRPS28, MRPS30, MRPS31, MRPS33, MRPS34,
MRPS35, MRPS5, MRPS6, MRPS7, MRPS9, MRRF, MSRB1, MSRB2, MT-CO3, MTM1, MTMR2, MTRF1, MTRF1L, MTRFR, MTSS1, MUC20, MYBL2, MYBPC3, MYH11, MYH9, MYLK, MYO1B, MZB1, NAA60, NACC1,
NACC2, NAIP, NAP1L1, NAP1L2, NAP1L3, NAP1L4, NAP1L5, NAPA, NAPB, NAPG, NASP, NAXE, NBR1, NCK1, NCK2, NCKAP1L, NCOR1, NDC1, NDC80, NDUFAF1, NDUFAF3, NDUFAF4, NDUFAF5, NDUFAF6, NDUFAF7,
NDUFS4, NDUFS5, NDUFS7, NDUFS8, NEBL, NEDD9, NEFH, NEFL, NEFM, NEK2, NEK6, NEK7, NF1, NFE2, NFS1, NHERF1, NHERF2, NIFK, NLGN1, NLRC4, NLRP3, NLRP5, NOD1, NOD2, NOL3,
NPM1, NPM2, NRG1, NRG3, NSG1, NSG2, NTMT1, NUBPL, NUDT21, NUP107, NUP133, NUP153, NUP205, NUP93, NUP98, NUPR1, OAT, OCLN, ODAD1, ODAD2, OFD1, OIP5, OLFM1, OLFM4, OOEP,
OTC, OTX2, OXA1L, P2RX1, P2RX2, P2RX3, P2RX4, P2RX6, P2RX7, P3H1, P4HA1, PACSIN1, PADI4, PAF1, PALS2, PANX1, PANX2, PANX3, PARD3, PARD6B, PAWR, PCBD1, PCBD2, PCM1, PCNT,
PDCD10, PDCL, PDE4D, PDE4DIP, PDGFC, PDLIM3, PDSS1, PDSS2, PDXP, PEX11B, PEX14, PFDN6, PFKL, PFKM, PHACTR1, PICALM, PIK3C2A, PILRB, PKD2L1, PKP1, PKP2, PLA2G1B, PLK2, PLK3, PLN,
PLOD3, PML, PNPT1, POGZ, POLQ, POMP, PPARGC1A, PPARGC1B, PPAT, PPID, PPIH, PPP1R9A, PPP1R9B, PPP2CA, PPP2R1A, PPP5C, PREB, PREX1, PRF1, PRKAA1, PRKAB1, PRKAG1, PRKCI, PRKCZ, PRLR,
PRND, PRNP, PROX1, PSMD10, PSMD11, PSMD5, PSMD9, PSME4, PSMG1, PSMG2, PTCD3, PTK2, PTK2B, PTPA, PXN, QPRT, RAB11A, RAB1A, RAC1, RAC2, RACGAP1, RAD51, RAF1, RAN, RANBP9,
RAP1GDS1, RBBP4, RBBP7, RBMX, RCC1, REPS2, RGS14, RHOA, RHOD, RHOF, RIC3, RIMS1, RIPK1, RIPK3, RND1, RNF8, RPL10, RPL10A, RPL11, RPL12, RPL13, RPL13A, RPL14, RPL15, RPL18,
RPL18A, RPL19, RPL21, RPL22, RPL23, RPL23A, RPL24, RPL26, RPL26L1, RPL27, RPL27A, RPL28, RPL29, RPL3, RPL30, RPL31, RPL32, RPL34, RPL35, RPL35A, RPL36, RPL36A, RPL37, RPL37A, RPL38,
RPL39, RPL3L, RPL4, RPL41, RPL5, RPL6, RPL7, RPL7A, RPL8, RPL9, RPLP0, RPLP1, RPLP2, RPS10, RPS11, RPS12, RPS13, RPS14, RPS15, RPS15A, RPS16, RPS17, RPS18, RPS19, RPS2,
RPS20, RPS21, RPS23, RPS24, RPS25, RPS27, RPS27A, RPS28, RPS29, RPS3, RPS3A, RPS4X, RPS4Y1, RPS5, RPS6, RPS7, RPS8, RPS9, RPSA, RRM1, RRM2, RSF1, RUVBL1, RXRA, RXRG,
RYR3, S100A10, SAMHD1, SAR1B, SART3, SBF2, SCARA5, SCIN, SCO1, SCO2, SCUBE1, SCUBE3, SCX, SDHAF1, SEC13, SEC16A, SEC16B, SEC23A, SEC24A, SEC24B, SEC24C, SEC24D, SEC31A, SEH1L, SEPTIN11,
SEPTIN7, SEPTIN9, SERPINF2, SERPINH1, SET, SETD2, SETSIP, SF3B3, SFRP2, SFTPC, SH3BGR, SH3GLB1, SH3PXD2B, SHANK1, SHARPIN, SHH, SHKBP1, SHMT1, SHMT2, SHPRH, SHROOM1, SHROOM2, SHROOM4, SIRT2, SKAP2,
SKI, SLAIN2, SLC1A1, SLC22A1, SLC22A6, SLC25A33, SLC2A1, SLC34A1, SLC6A1, SLC6A4, SLC7A6, SLC7A7, SLC7A9, SLC9A1, SMAD1, SMAD2, SMAD3, SMAD4, SMARCA4, SMARCA5, SMARCAD1, SMARCB1, SMARCC1, SMARCC2, SMARCD1,
SMARCD2, SMARCD3, SMARCE1, SMC1A, SMC2, SMC3, SMC4, SMYD3, SNAP23, SNAP25, SNAP29, SNAP47, SNAP91, SNX2, SOD2, SORBS1, SORBS2, SORBS3, SOX9, SPAG1, SPAG5, SPAG9, SPAST, SPC25, SPICE1,
SPIRE1, SPIRE2, SPMAP2, SPMIP6, SPP2, SPTA1, SPTBN5, SQSTM1, SRC, SRF, SRP54, SRR, SSBP3, ST13, STARD9, STIL, STK11, STMN1, STMN3, STMN4, STMND1, STOM, STOML2, STRA13, STX2,
STX4, STXBP3, SUN2, SUPT16H, SURF1, SYCP3, SYNJ1, SYT1, TACC2, TACC3, TAF10, TAFAZZIN, TAPBP, TBC1D20, TBCA, TCAP, TCIRG1, TCP1, TEK, TEKT2, TESPA1, TFAM, TFAP4, TGFB1, TGFB2,
TGFBR1, TGFBR3, TGM2, TGM3, THG1L, TIMM21, TK1, TMED10, TMED2, TMEM33, TMEM70, TMOD1, TMOD2, TMOD3, TMOD4, TMSB10, TMSB4X, TMSB4Y, TNFAIP1, TNFAIP3, TNFRSF1A, TNFRSF9, TNFSF11, TNKS, TNP1,
TNXB, TOR1A, TOR1B, TOR2A, TP53, TP63, TP73, TPPP, TPR, TRADD, TRAF1, TRAF2, TRAF6, TRDN, TRIM21, TRIM22, TRIM27, TRIM28, TRIM34, TRIM4, TRIM6, TRIM72, TRMT61B, TRPM8, TRPV4,
TRPV5, TSC1, TSC2, TSPAN4, TSPY2, TSPY4, TSPY8, TSPYL1, TSPYL2, TSPYL4, TSPYL5, TSPYL6, TTC17, TTC19, TTK, TTN, TUBA1A, TUBA1B, TUBA1C, TUBA3E, TUBA4A, TUBAL3, TUBB, TUBB1, TUBB2A,
TUBB2B, TUBB3, TUBB4A, TUBB4B, TUBB6, TUBB8, TUBD1, TUBE1, TUBG1, TUBG2, TUBGCP2, TUBGCP4, TWNK, TYSND1, UBA52, UBE2C, UBE2S, UBN1, UNC13B, UPK1A, UQCC1, UQCC2, USH1C, USP16, UVRAG,
UXS1, VAMP1, VAMP2, VAMP3, VAMP4, VAMP7, VAMP8, VASP, VCP, VIL1, VIM, VMA21, VPS4A, VPS4B, VWA2, VWF, WAS, WASF1, WASF3, WASHC1, WASL, WDCP, WHAMM, WIPF1, WIZ,
WNT3A, XIAP, YWHAB, ZBTB1, ZFYVE9, ZMYND10, ZNF148, ZNHIT1, ZW10, ZYX

Link: http://amigo.geneontology.org/amigo/term/GO:0071822
